blood group, kidd system
Homo sapiens, GenCC gene-disease validity submissions

Identifier: MONDO:0020612

Genes (1):
- SLC14A1 (solute carrier family 14 member 1 (Kidd blood group)): limited (autosomal dominant, PanelApp Australia) PMID:27834480 PMID:28065763
